Organism: Rattus norvegicus
Source: Alliance of Genome Resources disease annotations
Evidence codes: IEA electronic annotation

Associated genes (1):
- Stat4 (signal transducer and activator of transcription 4): implicated via orthology, IEA based on STAT4 (Hsa)

Disease: disabling pansclerotic morphea
A localized scleroderma that is characterized by the rapid progression of deep cutaneous fibrosis or pansclerosis that involves the subcutaneous adipose tissue and, occasionally, the fascia, muscles, and bone.
Identifier: DOID:0081373
Synonyms: disabling pansclerotic morphea of childhood; juvenile localized scleroderma
Parent terms: is a localized scleroderma
